Organism: Homo sapiens
Source: Gene Ontology annotations
Aspect: cellular component
Evidence codes: IBA biological aspect of ancestor; IDA direct assay; IEA electronic annotation; ISS sequence or structural similarity

Genes annotated directly (5):
- FMR1 (fragile X messenger ribonucleoprotein 1): located in, ISS
- MBD5 (methyl-CpG binding domain protein 5): is active in, IBA | located in, IDA PMID:20700456
- MBD6 (methyl-CpG binding domain protein 6): is active in, IBA | located in, IDA PMID:20700456
- SALL1 (spalt like transcription factor 1): located in, IDA PMID:16443351
- SOX30 (SRY-box transcription factor 30): located in, ISS; IEA

Genes annotated directly: located in, IEA (5):
ESCO2 CDCA8 AURKB CBX5 OIP5

Further genes annotated to more specific terms (2):
- TINF2 (TERF1 interacting nuclear factor 2)
- PIWIL2 (piwi like RNA-mediated gene silencing 2)

GO term: chromocenter
A region in which centric, heterochromatic portions from more than one chromosomes form a compact structure.
Identifier: GO:0010369
Parent terms: is a intracellular membraneless organelle
Child terms with annotated genes: perinucleolar chromocenter (2)
